# positive regulation of T cell differentiation in thymus

Organism: Gallus gallus
Source: Gene Ontology annotations
Aspect: biological process
Evidence codes: IEA electronic annotation

Any process that activates or increases the frequency, rate or extent of T cell differentiation in the thymus.

Genes annotated directly (3):
- IHH (indian hedgehog): involved in, IEA
- RASGRP1 (RAS guanyl releasing protein 1): involved in, IEA
- SHH (sonic hedgehog): involved in, IEA

Identifier: GO:0033089
Synonyms: positive regulation of thymic T cell differentiation; positive regulation of thymocyte cell differentiation; positive regulation of thymocyte differentiation
Parent terms: is a regulation of T cell differentiation in thymus; is a positive regulation of T cell differentiation
Regulates: positively regulates T cell differentiation in thymus
